Organism: Homo sapiens
Source: miEAA, SM2miR mature

microRNAs (3):
- hsa-miR-346
- hsa-miR-365a-3p
- hsa-miR-520c-3p

microRNA set: Risperidone
